Pyruvate Dehydrogenase E3-Binding Protein Deficiency
Homo sapiens, Rat Genome Database disease ontology annotations

Identifier: DOID:9003678
Synonyms: Dihydrolipoyl dehydrogenase; Lactic Acidemia due to Defect in Lipoyl-Containing Component X of the Pyruvate Dehydrogenase Complex; PDHXD; PDHX-RELATED CONDITION
Parent terms: is a pyruvate decarboxylase deficiency; is a lactic acidosis
Evidence codes: EXP inferred from experiment; IAGP association of genotype and phenotype

Genes annotated directly (1):
- PDHX (pyruvate dehydrogenase complex component X): EXP from CTD; IAGP from ClinVar; IAGP from OMIM; 5 more
